Organism: Homo sapiens
Source: Alliance of Genome Resources disease annotations
Evidence codes: IAGP association of genotype and phenotype; IEA electronic annotation

Associated genes (1):
- PHKA1 (phosphorylase kinase regulatory subunit alpha 1): implicated via orthology, IEA based on Phka1 (Mmu) | implicated, IAGP

Disease: glycogen storage disease IXD
A glycogen storage disease IX that is characterized by X-linked inheritance of variable exercise-induced muscle weakness or stiffness that has material basis in mutation in the PHKA1 gene on chromosome Xq13.
Identifier: DOID:0111040
Synonyms: glycogenosis due to muscle phosphorylase kinase deficiency; glycogenosis type 9D; glycogenosis type 9E; glycogenosis type IXd; glycogenosis type IXe; glycogen storage disease due to muscle phosphorylase kinase deficiency
Parent terms: is a glycogen storage disease IX; is a X-linked recessive disease
